# Folate biosynthesis

Organism: Mus musculus
Source: miEAA, KEGG mature

microRNAs (20):
mmu-miR-1187, mmu-miR-122-5p, mmu-miR-124-3p, mmu-miR-181b-5p, mmu-miR-199a-3p, mmu-miR-199b-3p, mmu-miR-335-3p, mmu-miR-340-5p, mmu-miR-431-5p, mmu-miR-466a-5p, mmu-miR-466b-5p, mmu-miR-466c-5p, mmu-miR-466d-5p, mmu-miR-466e-5p, mmu-miR-466i-5p, mmu-miR-466k, mmu-miR-466l-5p, mmu-miR-466o-5p, mmu-miR-466p-5p, mmu-miR-669e-5p
